Elevated circulating N-carbamyl-beta-aminoisobutyric acid concentration
Homo sapiens, Human Phenotype Ontology gene annotations

The concentration of N-carbamyl-beta-aminoisobutyric acid in the blood circulation is above the upper limit of normal.

Identifier: HP:6000696
Parent terms: is a Abnormal circulating monocarboxylic acid concentration

Genes with this phenotype in their diseases (1):
- UPB1 (beta-ureidopropionase 1): beta-ureidopropionase deficiency (OMIM:613161, 4/4)
